Organism: Rattus norvegicus
Source: Alliance of Genome Resources disease annotations
Evidence codes: IEA electronic annotation

Associated genes (1):
- Chd2 (chromodomain helicase DNA binding protein 2): implicated via orthology, IEA based on CHD2 (Hsa)

Disease: developmental and epileptic encephalopathy 94
A developmental and epileptic encephalopathy characterized by onset of multiple seizure types in the first few years of life and associated with poor prognosis and that has material basis in heterozygous mutation in the CHD2 gene on chromosome 15q26.
Identifier: DOID:0081325
Synonyms: CHD2-related disorder; DEE94
Parent terms: is a developmental and epileptic encephalopathy
